TRRAP
Homo sapiens, Enrichr library huMAP

Set type: proteins that physically interact with the named protein or belong to its complex
Resource: http://proteincomplexes.org/

Genes (9):
- BRD8 (bromodomain containing 8)
- EPC2 (enhancer of polycomb 2)
- JAZF1 (JAZF zinc finger 1)
- MBTD1 (mbt domain containing 1)
- MEAF6 (MYST/Esa1 associated factor 6)
- MORF4L1 (mortality factor 4 like 1)
- MORF4L2 (mortality factor 4 like 2)
- VPS72 (vacuolar protein sorting 72 homolog)
- YEATS4 (YEATS domain containing 4)
